Organism: Danio rerio
Source: Gene Ontology annotations
Aspect: biological process
Evidence codes: IBA biological aspect of ancestor

Genes annotated directly: involved in, IBA (4):
c1d eif6 las1l mak16

Further genes annotated to more specific terms (17):
- pes1 (pescadillo ribosomal biogenesis factor 1)
- bop1 (BOP1 ribosomal biogenesis factor)
- gnl3 (G protein nucleolar 3)
- exosc1 (exosome component 1)
- rps21 (ribosomal protein S21)
- fbxw11a (F-box and WD repeat domain containing 11a)
- urb1 (URB1 ribosome biogenesis homolog)
- exosc2 (exosome component 2)
- rpf1 (ribosome production factor 1 homolog)
- wdr12 (WD repeat domain 12)
- nol9 (nucleolar protein 9)
- exosc9 (exosome component 9)
- nsa2 (NSA2 ribosome biogenesis homolog (S. cerevisiae))
- rrp9 (ribosomal RNA processing 9, U3 small nucleolar RNA binding protein)
- rrp15 (ribosomal RNA processing 15 homolog)
- kri1 (KRI1 homolog)
- exosc10 (exosome component 10)

GO term: maturation of 5.8S rRNA
Any process involved in the maturation of a precursor 5.8S ribosomal RNA (rRNA) molecule into a mature 5.8S rRNA molecule.
Identifier: GO:0000460
Parent terms: is a rRNA processing
Child terms with annotated genes: maturation of 5.8S rRNA from tricistronic rRNA transcript (SSU-rRNA, 5.8S rRNA, LSU-rRNA) (17)
